Organism: Mus musculus
Source: Gene Ontology annotations
Aspect: cellular component
Evidence codes: IBA biological aspect of ancestor; IDA direct assay; IEA electronic annotation; ISO sequence orthology; ISS sequence or structural similarity

Genes annotated directly (15):
- Cpsf1: part of, ISS; IBA; IEA; ISO
- Pip5k1a (phosphatidylinositol-4-phosphate 5-kinase, type 1 alpha): colocalizes with, ISO
- Zc3h3 (zinc finger CCCH type containing 3): part of, IDA PMID:16115198
- Nudt21 (nudix hydrolase 21): part of, IEA; ISO
- Ssu72 (Ssu72 RNA polymerase II CTD phosphatase homolog (yeast)): part of, IBA
- Csnk1a1 (casein kinase 1, alpha 1): colocalizes with, ISS; ISO
- Tut1 (terminal uridylyl transferase 1, U6 snRNA-specific): colocalizes with, IEA; ISO | part of, ISS; ISO
- Cpsf4l: part of, IEA
- Cpsf3: part of, IDA PMID:16115198; ISS; IBA; IEA; 1 more
- Marveld3 (MARVEL (membrane-associating) domain containing 3): part of, IBA
- Fip1l1 (factor interacting with PAPOLA and CPSF1): part of, IDA PMID:19224921; IBA; ISO
- Cpsf4: part of, ISS; IBA; ISO
- Cpsf2: part of, IDA PMID:16115198; IEA; ISS; IBA; 1 more
- Cstf2 (cleavage stimulation factor, 3' pre-RNA subunit 2): part of, ISS; IBA; IEA; ISO
- Cstf2t (cleavage stimulation factor, 3' pre-RNA subunit 2, tau): part of, IBA

Genes annotated directly: part of, IBA; IEA; ISO (4):
- Cpsf6
- Cpsf7
- Sympk (symplekin)
- Wdr33 (WD repeat domain 33)

GO term: mRNA cleavage and polyadenylation specificity factor complex
A multisubunit complex that binds to the canonical AAUAAA hexamer and to U-rich upstream sequence elements on the pre-mRNA, thereby stimulating the otherwise weakly active and nonspecific polymerase to elongate efficiently RNAs containing a poly(A) signal.
Identifier: GO:0005847
Parent terms: is a mRNA cleavage factor complex
